Gene list: PMC1312313 F8
Species: Homo sapiens
Database: Enrichr library PFOCR Pathways 2023
Study: PMC1312313
Set type: genes read from a pathway figure of a published paper
Resource: https://pfocr.wikipathways.org/

Genes (9):
CDH1, CDK2, CDK1, CDK4, E2F1, CDC20, CDC6, CDC25B, CDK6
